Organism: Homo sapiens
Source: GenCC gene-disease validity submissions

Genes (9):
- CDT1 (chromatin licensing and DNA replication factor 1): supportive (autosomal dominant, Orphanet) PMID:21358632 PMID:23516378
- GINS3 (GINS complex subunit 3): limited (autosomal recessive, Ambry Genetics); strong (autosomal recessive, PanelApp Australia) PMID:35603789
- CDC45 (cell division cycle 45): supportive (autosomal dominant, Orphanet) PMID:27374770
- GMNN (geminin DNA replication inhibitor): supportive (autosomal dominant, Orphanet) PMID:26637980
- CDC6 (cell division cycle 6): supportive (autosomal dominant, Orphanet) PMID:21358632 PMID:23516378
- ORC1 (origin recognition complex subunit 1): supportive (autosomal dominant, Orphanet) PMID:21358632 PMID:23516378
- GINS2 (GINS complex subunit 2): limited (autosomal recessive, PanelApp Australia) PMID:34353863
- ORC4 (origin recognition complex subunit 4): supportive (autosomal dominant, Orphanet) PMID:21358632 PMID:23516378
- ORC6 (origin recognition complex subunit 6): supportive (autosomal dominant, Orphanet) PMID:21358632 PMID:23516378

Disease: Meier-Gorlin syndrome
Identifier: MONDO:0016817
